DEFA3 (Homo sapiens): relations recorded in curated interaction databases

DEFA3 interacts with DEFA1 (HPRD) [PMID 2006422]; DEFA1B (HPRD) [PMID 2006422]; KPNA4 (IntAct) [PMID 22810585]; METTL14 (BioGRID) [PMID 36597993]; RANBP9 (BioGRID) [PMID 35833506].